Compound: sulfamerazine
Species: Homo sapiens
Database: DSigDB
Evidence: text mining of abstracts

Genes named with it (1):
- EMD (emerin): PMID 23341220, 21459663, 20817447, 24666935, 24535685
